Organism: Mus musculus (genes given as human orthologs)
Source: Harmonizome dataset ChEA Transcription Factor Binding Site Profiles
Set type: transcription factor binding site profile
Association: gene-transcription factor binding site profile associations from low-throughput or high-throughput transcription factor functional studies
Measurement: association by data aggregation

Genes (134):
- ABHD4 (abhydrolase domain containing 4, N-acyl phospholipase B)
- ACAD11 (acyl-CoA dehydrogenase family member 11)
- ACP3 (acid phosphatase 3)
- AKIRIN1 (akirin 1)
- ALCAM (activated leukocyte cell adhesion molecule)
- ARHGAP24 (Rho GTPase activating protein 24)
- ARTN (artemin)
- ASS1 (argininosuccinate synthase 1)
- ATP7A (ATPase copper transporting alpha)
- AURKB (aurora kinase B)
- B3GNT6 (UDP-GlcNAc:betaGal beta-1,3-N-acetylglucosaminyltransferase 6)
- BTBD3 (BTB domain containing 3)
- CALHM2 (calcium homeostasis modulator family member 2)
- CASP6 (caspase 6)
- CDC23 (cell division cycle 23)
- CDC42EP3 (CDC42 effector protein 3)
- CENPA (centromere protein A)
- CENPT (centromere protein T)
- CKS1B (CDC28 protein kinase regulatory subunit 1B)
- CLCF1 (cardiotrophin like cytokine factor 1)
- CLDN1 (claudin 1)
- CNOT4 (CCR4-NOT transcription complex subunit 4)
- CNP (2',3'-cyclic nucleotide 3' phosphodiesterase)
- CPEB2 (cytoplasmic polyadenylation element binding protein 2)
- CST6 (cystatin E/M)
- CTSB (cathepsin B)
- CYP1B1 (cytochrome P450 family 1 subfamily B member 1)
- CYP2B6 (cytochrome P450 family 2 subfamily B member 6)
- CYP3A7 (cytochrome P450 family 3 subfamily A member 7)
- DCXR (dicarbonyl and L-xylulose reductase)
- DEPDC7 (DEP domain containing 7)
- DSC2 (desmocollin 2)
- DUSP10 (dual specificity phosphatase 10)
- ECHS1 (enoyl-CoA hydratase, short chain 1)
- EDN1 (endothelin 1)
- EFHD1 (EF-hand domain family member D1)
- EFNB2 (ephrin B2)
- EHF (ETS homologous factor)
- ELF3 (E74 like ETS transcription factor 3)
- ELK3 (ETS transcription factor ELK3)
- ELOVL4 (ELOVL fatty acid elongase 4)
- EMP2 (epithelial membrane protein 2)
- EPPK1 (epiplakin 1)
- ERRFI1 (ERBB receptor feedback inhibitor 1)
- EVL (Enah/Vasp-like)
- FAABTP (fatty acid amide binding transmembrane protein)
- FAM107B (family with sequence similarity 107 member B)
- FAM162A (family with sequence similarity 162 member A)
- FOS (Fos proto-oncogene, AP-1 transcription factor subunit)
- FOSL1 (FOS like 1, AP-1 transcription factor subunit)
- FOXM1 (forkhead box M1)
- GABRP (gamma-aminobutyric acid type A receptor subunit pi)
- GADD45A (growth arrest and DNA damage inducible alpha)
- GSTA2 (glutathione S-transferase alpha 2)
- HADH (hydroxyacyl-CoA dehydrogenase)
- HBEGF (heparin binding EGF like growth factor)
- HELB (DNA helicase B)
- HES1 (hes family bHLH transcription factor 1)
- HMOX1 (heme oxygenase 1)
- HSD17B4 (hydroxysteroid 17-beta dehydrogenase 4)
- HSPB8 (heat shock protein family B (small) member 8)
- IL1RN (interleukin 1 receptor antagonist)
- ITSN2 (intersectin 2)
- JUN (Jun proto-oncogene, AP-1 transcription factor subunit)
- KDM2B (lysine demethylase 2B)
- KIF23 (kinesin family member 23)
- KLF6 (KLF transcription factor 6)
- LIF (LIF interleukin 6 family cytokine)
- LMO1 (LIM domain only 1)
- LOC101929469
- LPIN2 (lipin 2)
- MDM2 (MDM2 proto-oncogene)
- MGST2 (microsomal glutathione S-transferase 2)
- MTARC2 (mitochondrial amidoxime reducing component 2)
- MXD1 (MAX dimerization protein 1)
- MYO6 (myosin VI)
- NCAPH (non-SMC condensin I complex subunit H)
- NDRG1 (N-myc downstream regulated 1)
- NEDD9 (neural precursor cell expressed, developmentally down-regulated 9)
- OGT (O-linked N-acetylglucosamine (GlcNAc) transferase)
- PARD6G (par-6 family cell polarity regulator gamma)
- PARVA (parvin alpha)
- PDK1 (pyruvate dehydrogenase kinase 1)
- PERP (p53 apoptosis effector related to PMP22)
- PHLDA1 (pleckstrin homology like domain family A member 1)
- PLAUR (plasminogen activator, urokinase receptor)
- PLBD1 (phospholipase B domain containing 1)
- PLEK2 (pleckstrin 2)
- PLIN2 (perilipin 2)
- PMP22 (peripheral myelin protein 22)
- PPIF (peptidylprolyl isomerase F)
- PRKG1 (protein kinase cGMP-dependent 1)
- PRND (prion like protein doppel)
- PROM1 (prominin 1)
- PRSS22 (serine protease 22)
- PSRC1 (proline and serine rich coiled-coil 1)
- PTGES (prostaglandin E synthase)
- PTTG1 (PTTG1 regulator of sister chromatid separation, securin)
- RFWD3 (ring finger and WD repeat domain 3)
- RHOB (ras homolog family member B)
- RIPK4 (receptor interacting serine/threonine kinase 4)
- RRM2 (ribonucleotide reductase regulatory subunit M2)
- RUNX2 (RUNX family transcription factor 2)
- SCEL (sciellin)
- SCMH1 (Scm polycomb group protein homolog 1)
- SERPINB11 (serpin family B member 11)
- SLC2A9 (solute carrier family 2 member 9)
- SMAD7 (SMAD family member 7)
- SMO (smoothened, frizzled class receptor)
- SREK1 (splicing regulatory glutamic acid and lysine rich protein 1)
- SRFBP1 (serum response factor binding protein 1)
- STBD1 (starch binding domain 1)
- STOM (stomatin)
- STX3 (syntaxin 3)
- SULF2 (sulfatase 2)
- TCF19 (transcription factor 19)
- TIMP3 (TIMP metallopeptidase inhibitor 3)
- TK1 (thymidine kinase 1)
- TMEM40 (transmembrane protein 40)
- TNFRSF18 (TNF receptor superfamily member 18)
- TNNT2 (troponin T2, cardiac type)
- TP63 (tumor protein p63)
- TPX2 (TPX2 microtubule nucleation factor)
- TRIM16 (tripartite motif containing 16)
- TSC22D1 (TSC22 domain family member 1)
- UGCG (UDP-glucose ceramide glucosyltransferase)
- USP2 (ubiquitin specific peptidase 2)
- VCAM1 (vascular cell adhesion molecule 1)
- VIM (vimentin)
- VSNL1 (visinin like 1)
- WNT10A (Wnt family member 10A)
- WSB1 (WD repeat and SOCS box containing 1)
- ZC3H7A (zinc finger CCCH-type containing 7A)
- ZNF7 (zinc finger protein 7)

Gene set: TRP63-18441228-KERATINOCYTES-MOUSE
Study: PMID:18441228
